Transcription factor: NKX2-6 (NK2 homeobox 6)
Species: Homo sapiens
Database: ChEA3 tissue library, prostate
Content: genes co-expressed with the factor in samples of this tissue

Co-expressed genes (300):
OR6K2, TGFBI, SLC17A9, TATDN2P3, TCEAL7, ALPK2, LOX, RP3-340B19.5, ATP6V0CP3, RP11-501C14.7, SGCG, CANX, STC2, CALU, OR6K3, ALX1, DDR2, FRMPD4, ATAD2, RP11-599B13.9, FGF2, IGKV2-30, SARDH, IGHV3-11, COL6A3,
BEX1, ACAD8, ALDH1L2, PKD1P5, AL589743.1, RCN3, CTD-2014N11.2, NIBAN1, IGHV3-64, LINC02693, IGF2BP1, RHOBTB1, SKA1, SRP68P2, RP11-700F16.2, SHISA6, ASB1, POGLUT3, CCR10, ANKRD20A19P, BACE1, CDH2, LHX3, PEA15, COL1A1,
XXBAC-BPG116M5.17, ZBTB16, XKR3, RP11-686D22.3, C8orf88, CREB3L2, RPS23P8, METRNL, RP11-175E9.2, MMP2, TGOLN2, CNOT6LP1, PCDHGA12, PANK2, CMKLR2, OR1F2P, CEP120, SLC43A3, HMSD, PAOX, CST1, CH17-224D4.1, KCTD16, THY1, B3GNT6,
MTBP, ANXA2P1, RP11-119H12.4, CARS1, ALOX15B, ODAM, ANXA5, CTD-2014N11.1, RTL3, GATD1, MICAL2, RHOBTB3, PSMC3IP, TRIO, CTD-2014N11.3, DTX2P1, RRM2, RP11-550I15.1, PCDHB3, SLC1A4, COL12A1, ANXA2, GALNT17, SYT7, PROB1,
ALOX12B, CRCP, RBL1, RP11-958N24.1, HECTD4, CTD-2545G14.7, RP11-1212A22.1, APCDD1L, RP11-274B21.3, EPG5, IL11, IGLVI-70, LA16C-3G11.7, SGTB, SLFN11, GULOP, RHOXF1P3, KB-1269D1.8, TRPM4, PSIP1, PTPDC1, PCDHGA2, RP11-1070B7.2, FAM90A20, ANKRD11,
PCDHA11, PCDHGA11, WNK4, POLD3, OXT, SMC2, RPL26P30, RNF43, TRAM2, RECQL, CLIC4, SERPINH1, SLC13A3, HCG4P5, XYLT1, TMEM268, ABCC11, RAB33A, AC012078.2, EDA2R, CTD-2228K2.1, CDH13, PCDHGB4, NCAPD3, PAPSS2,
RP11-795J1.2, RP11-274B21.4, H1-0, EMILIN1, EPHA4, PKD1P6, AHRR, CHKA, HMGN2P8, TMSB15B, TAF2, GFRA1, TRPM3, RPL3P1, RHEBL1, CDCA5, BBS5, EFCAB12, SYDE1, WWC3, FABP5P14, PCDHGB3, CICP14, HDGFP1, PCDHGA5,
BICRA, TNFRSF9, PCDHGA4, COL16A1, RP11-192H23.4, ITGA11, AKNA, SEC16A, CCDC89, DOCK2, RHBDL3, TMEM200A, DEK, BLM, TENM3, E2F7, SMIM10, IGHMBP2, DLC1, MAFG, NSD2, ABT1P1, TRRAP, MADD, PKD1,
RBMXL3, RP11-557C9.1, PER1, IGLV1-51, GTF3C1, DOP1B, AP5Z1, C1QTNF2, RIBC2, ACOX3, GIGYF1, EVC, SCRN1, LRP1, DRGX, XRCC3, THG1L, DUX4L7, TOP2A, FLCN, CLSPN, TOM1L2, MND1, MCM8, NATD1,
SLC37A1, TNRC18, ARHGEF17, SLC37A2, RRM1, ABL1, UBE2V1P3, AP5S1, TRIM56, LCE2A, TMEM233, MTMR3, SLC2A10, HLA-C, HLA-B, PTX3, SHANK3, ZNRF3, ARMCX1, DZIP1L, ERAP2, MGRN1, DIAPH3, MDFIC, IGHA1,
NCAPG, SEC24D, SPANXN3, EIF3A, KATNIP, CKLF-CMTM1, CGAS, RCN1P2, KMT2D, DMWD, PIDD1, LRRC26, SPRN, RP11-453O22.1, BRD1, UBN1, GATAD1, MYO15B, DKK3, PHF2, TECPR1, MAD1L1, RP11-528A4.3, FBN1, DBX1,
ADAMTS2, ZBTB38, GPT, CUX1, PRPH2, DUX4L25, SRPRA, CAMKK2, ACSS1, RP11-566F5.1, FAM111A, DLG5, LENG8, ZMIZ1, KRT19P2, SYVN1, GRAMD4P3, MTHFD2, FOXK1, ERLIN1, SDHAP2, ORC6, PPM1F, SNRNP70, ZNF572
